RNA polymerase I activity (GO:0001054)
Caenorhabditis elegans, WormEnrichr library GO Molecular Function AutoRIF Predicted zscore

Set type: genes predicted for the term from their co-expression with genes already linked to it

Genes (167):
ani-1, apc-11, ash-2, B0205.1, B0285.3, B0393.8, bath-9, bbs-4, bbs-5, blos-1, bmk-1, brc-1, C06B8.11, C08B11.9, C09G4.4, C17C3.13, C17C3.2, C25A1.15, C33A12.3, C34C12.2, C36B1.14, C41D11.9, C44C10.10, C55A6.10, C56E6.4,
capg-1, ccep-97, cdc-5L, cdk-7, cdl-1, ced-4, ceh-53, chdp-1, cic-1, cks-1, clec-212, cogc-8, cyk-4, D1046.16, D1046.18, D2024.5, dcr-1, dnj-23, dscc-1, duxl-1, EEED8.15, ekl-4, elof-1, F12A10.8, F21A9.2,
F27D9.3, F27D9.4, F40C5.1, F47F2.2, F52D10.2, F54D12.t2, F54D5.5, fbxb-77, fbxc-40, gei-6, gfl-1, glb-26, gtnt-50, H14E04.4, H40L08.1, hel-1, his-72, hmg-1.2, hpr-9, hrpa-1, hst-6, htz-1, ints-9, inx-2, jhdm-1,
K01A11.3, K04G7.1, K05C4.10, K09F5.4, knl-2, lido-9, lin-54, lin-65, lnp-1, lsy-2, M01E11.1, M142.8, madf-8, mafr-1, mag-1, mdt-18, mks-2, mrg-1, nap-1, nrd-1, orc-4, paxt-1, pbrm-1, pen-2, pig-1,
pigc-1, pigx-1, plp-1, pola-1, pot-1, pqn-21, R04E5.9, R05F9.9, R09D1.12, R09D1.13, R10E4.1, rpoa-49, rsp-4, rsp-6, sam-4, scc-1, set-1, sgo-1, smc-5, snfc-5, snr-1, sorf-1, spdl-1, srab-19, srh-301,
sri-60, str-11, swsn-6, swsn-7, swt-4, sys-1, T02E1.2, T05H4.11, T07D4.5, T07F8.4, T25B9.8, T26G10.8, T26G10.9, T28D9.11, tam-1, tost-1, VB0393L.2, W02B3.3, W04H10.5, WBGene00013099, WBGene00017953, WBGene00018086, WBGene00018183, WBGene00019052, wrb-1,
Y26D4A.15, Y34D9A.3, Y42H9AR.4, Y48G9A.12, Y4C6B.1, Y54E10BL.3, Y54F10BM.13, Y54G2A.27, Y59A8B.24, Y69A2AR.28, Y73B3A.20, ZK105.14, ZK1127.5, ZK1248.19, ZK484.3, ztf-18, ztf-8
